# GOBP_REGULATION_OF_PROTEIN_REFOLDING

Organism: Mus musculus
Source: MSigDB 2026.2.Mm, GO biological process

regulation of protein refolding

Members (6):
- Snrnp70 (small nuclear ribonucleoprotein 70 (U1))
- Hdac4 (histone deacetylase 4)
- Naa10 (N(alpha)-acetyltransferase 10, NatA catalytic subunit)
- Hspa8 (heat shock protein family A (Hsp70) member 8)
- Pdcl (phosducin-like)
- Bag5 (BCL2-associated athanogene 5)

Exact source: GO:0061083
